# Liver-L2-Monocyte

Organism: Homo sapiens
Source: Enrichr library Azimuth 2023
Set type: marker genes of a cell type
Resource: https://azimuth.hubmapconsortium.org/

Genes (9):
CSTA, FCN1, LST1, LYZ, MNDA, S100A12, S100A4, S100A9, VCAN
